firing
Homo sapiens, Harmonizome dataset GeneRIF Biological Term Annotations

Set type: biological term
Association: gene-biological term associations from literature-supported statements describing functions of genes
Measurement: association by literature curation

Genes (31):
BLM CACNA1H CAMK2A CCK CCNE1 CDC6 CDC7 CDK1 CDK2 CDT1 CHEK1 CINP CTC1 DMD FAN1 GMNN HERC2 HIF1A HTR1A KCNH2 MCM2 MDM2 NRG1 OTOF SCN10A
SPI1 SST STN1 TAAR1 TRPA1 WEE1
